Organism: Macaca mulatta
Source: Gene Ontology annotations
Aspect: biological process
Evidence codes: IBA biological aspect of ancestor; IEA electronic annotation

Genes annotated directly (1):
- PLVAP (plasmalemma vesicle associated protein): involved in, IBA

Genes annotated directly: involved in, IEA (12):
- BCR (BCR activator of RhoGEF and GTPase)
- CDH5 (cadherin 5)
- FGR (FGR proto-oncogene, Src family tyrosine kinase)
- FYN (FYN proto-oncogene, Src family tyrosine kinase)
- GPR4 (G protein-coupled receptor 4)
- HRH1 (histamine receptor H1)
- NPR1 (natriuretic peptide receptor 1)
- PLEC (plectin)
- PRKAA1 (protein kinase AMP-activated catalytic subunit alpha 1)
- PRKG1 (protein kinase cGMP-dependent 1)
- SRC (SRC proto-oncogene, non-receptor tyrosine kinase)
- YES1 (YES proto-oncogene 1, Src family tyrosine kinase)

Further genes annotated to more specific terms (21):
ANGPT1 APOE BMP6 C2CD4A C2CD4B CDC45 DDAH1 FERMT2 OCLN PDE2A3 PDE3A PTPRJ RAMP2 SH3GL2 SLIT2 TGFB1 TJP1 TJP2 TJP3 TRPV4 VEGFA

GO term: regulation of vascular permeability
Any process that modulates the extent to which blood vessels can be pervaded by fluid.
Identifier: GO:0043114
Parent terms: is a vascular process in circulatory system; is a regulation of biological quality; part of blood circulation
Child terms with annotated genes: regulation of vascular permeability involved in acute inflammatory response (2); negative regulation of vascular permeability (11); positive regulation of vascular permeability (12); regulation of transport across blood-brain barrier (1); regulation of blood-brain barrier permeability (7)
